# Leukemia T-Cell

Organism: Homo sapiens
Source: miEAA, miRWalk Diseases mature

microRNAs (7):
- hsa-miR-20b-5p
- hsa-miR-92a-3p
- hsa-miR-106a-5p
- hsa-miR-130b-3p
- hsa-miR-93-5p
- hsa-miR-143-3p
- hsa-miR-19b-3p
